# cholelithiasis

Organism: Homo sapiens
Source: Harmonizome dataset GWASdb SNP-Phenotype Associations
Set type: phenotype
Association: gene-phenotype associations by manual GWAS curation
Measurement: genetic association by data aggregation from genome-wide association and other genetic association studies

Presence or formation of GALLSTONES in the BILIARY TRACT, usually in the gallbladder (CHOLECYSTOLITHIASIS) or the common bile duct (CHOLEDOCHOLITHIASIS). (Experimental Factor Ontology, EFO_0004799)

Genes (113):
UGT1A10 ABCG8 DACH1 MYPN CA10 TANC1 L3MBTL4 MYO10 GNA14 FRMD4A TNC STX12 BAZ2B GUSBP11 HMCN1 LOC729296 SH2D4B SGCZ APP LRRC69 ZC3H12D NOTCH4 CUBN ARNT2 SLC39A11
DDX21 PDIA5 SEMA6A KANK1 TFCP2L1 CELF2 RHBDL3 NTRK2 UST ST6GAL2 GLIS3 TAB2 CPA6 BIN2 FHAD1 NALF1 DNAAF9 SCML4 ITPR1 ACER2 CCDC38 SESTD1 LPIN2 MAPRE3 CIITA
PTPRT GFOD1 OTOA DPYSL5 CNTN6 CFAP144 REV3L PCBP3 PHACTR3 PVT1 TTL GCOM1 GPM6A RYR2 UNC93B1 LMAN1 PLCL1 SSBP3 RMND5B SEMA5A JAZF1 IRF2 TUFT1 ASIC2 DLEU7
MAK16 CNTFR CTNND2 CORO2A CALCRL ITGA5 CLMP NDUFC2-KCTD14 LPP CBLB MPP4 DRC3 ARHGAP12 ATG10 ULK4 WWTR1 KDSR GLI2 EFNA5 MORC1 GRID1 EPHB2 ZNF841 CES1P2 SLCO1B7
TMEM163 HDAC9 CTSF SYT9 IL4R EIF4E3 ANKS1A ACE B3GAT1-DT TSHR RNF150 E2F3 LRRC4C

Link: http://jjwanglab.org/gwasdb/gwasdb2/gwasdb2/go_trait/HP:0001081
